Organism: Drosophila melanogaster
Source: FlyBase phenotype annotations (phenotypic class, or the anatomical structure affected)
Aspect: phenotypic class

Genes whose perturbation gives this phenotype (153):
- 2.14.98: 2.14.98<2.14.98> PMID:16118190
- 2.15.43a: 2.15.43a<2.15.43a> PMID:16118190
- 2.15.50: 2.15.50<2.15.50> PMID:16118190
- Acn: Acn<27> (somatic clone) PMID:20504956
- ade4: ade4<1> (recessive) PMID:10757766
- amb: amb<1> (recessive)
- B52: B52<ED> PMID:1849643
- Blos1: Blos1<ex2>; Blos1<ex2> PMID:20015953; Blos1<ex65> (recessive) PMID:20015953
- bo: bo<unspecified> PMID:11962627
- br: br<2Bab-M7> PMID:7744254
- brb: brb<2>
- bre: bre<1> (recessive)
- bur: bur<gua> PMID:2864915; bur<1> (recessive)
- bw: bw<D> PMID:8150283; bw<D1> PMID:7956072; bw<R4> PMID:17247537; 62 more
- C20: C20<C21> PMID:16118190; C20<C20> PMID:16118190
- C30: C30<C30> PMID:16118190
- C42: C42<C42> PMID:16118190; C42<W14> PMID:16118190
- ca: ca<8> PMID:2513253; ca<16> PMID:2513253; ca<1> PMID:20015953; 36 more
- car: car<unspecified> PMID:11962627; car<1> PMID:10549280
- cd: cd<KN308>; cd<KN50>; cd<KN211>; 5 more
- chianti: chianti<45j>
- cin: cin<1>; cin<3> PMID:405273; cin<L2> (recessive); 1 more
- cl: cl<H60>; cl<T60>
- cln: cln<SF3-2> (recessive) PMID:10747059; cln<SF3-3> (recessive) PMID:10747059
- cm: cm<unspecified> PMID:11962627; cm<1> PMID:20015953; cm<1> (recessive) PMID:10589826
- cn: cn<74c5> (recessive); cn<83c58> (recessive); cn<88f74> (recessive); 125 more
- cop: cop<1> (recessive)
- corallium: corallium<45j>
- crm: crm<swa>
- ct: ct<kf-1>
- dcm: dcm<1> (recessive)
- Dcp-1: Dcp-1<ΔN.GMR> PMID:19737742
- DCTN1-p150: DCTN1-p150<Gl-1> (dominant)
- dke: dke<unspecified> PMID:11962627
- Doa: Doa<E777> PMID:1849643; Doa<E755> PMID:1849643; Doa<E786> PMID:1849643
- dor: dor<8> (recessive, somatic clone) PMID:10549280; dor<C107> PMID:20418542; dor<1> PMID:10549280; 2 more
- Dronc: Dronc<GMR.PH> PMID:10825159
- dusky-body: dusky-body<1>
- E(w[a])705: E(w<a>)705<E705> PMID:1849643
- E(w[a])706: E(w<a>)706<E706> PMID:1849643
- E(w[a])709: E(w<a>)709<E709> PMID:1849643
- E(w[a])736: E(w<a>)736<E736> PMID:1849643
- E(w[a])757: E(w<a>)757<E757> PMID:1849643
- E(w[a])761 (E(w[a])761): E(w<a>)761<E761> PMID:1849643
- E(w[a])818: E(w<a>)818<E818> PMID:1849643
- E(w[a])829: E(w<a>)829<E829> PMID:1849643
- E(z): E(z)<60> PMID:8413234; E(z)<1> PMID:8413234
- ecp: ecp<1>
- fnc: fnc<1>
- g: g<4> PMID:10659786; g<50e> PMID:10659786; g<3> PMID:10659786; 27 more
- Gart: Gart<5> PMID:2108904; Gart<7> PMID:2108904; Gart<6> PMID:2108904; 5 more
- grim: grim<GMR.PC> PMID:29050293
- Hn: Hn<bp> (recessive) PMID:18677598; Hn<P>
- Ire1: Ire1<H890A> (somatic clone) PMID:34265355
- Iswi: Iswi<2> (somatic clone) PMID:20194965
- je (jelly): je<1>
- kar: kar<K>; kar<1> PMID:1909678; kar<2> (recessive) PMID:17248959
- lacquered (lacquered): lacquered<13>
- lt: lt<1> PMID:9649533; lt<hdS1> PMID:2111263; lt<hdS1A> PMID:2111263; 6 more
- lz: lz<59f>; lz<48f> (recessive) PMID:13478080; lz<48c> (recessive) PMID:13478080; 15 more
- M(3)69E (Minute (3) 69E): M(3)69E<2>
- mah: mah<1> PMID:27558665
- mal: mal<F1> (recessive); mal<unspecified> (recessive) PMID:815783; mal<unspecified> PMID:11962627; 3 more
- man: man<1> PMID:2113503
- Me: Me<So> (dominant); Me<65d> (dominant)
- mel: mel<1> (recessive); mel<unspecified> PMID:11962627
- mk: mk<1> (recessive)
- Mocs1: Mocs1<1> (recessive) PMID:6804069
- mot-32l: mot-32l<1> (female, temperature conditional)
- mot-36e: mot-36e<1>
- mtb: mtb<1>
- mtd: mtd<3> (recessive); mtd<2> (recessive); mtd<1> (recessive)
- Mudd: Mudd<1> (dominant)
- mudl: mudl<1> PMID:2113503
- mw: mw<unspecified> PMID:11962627
- N (Notch): 1.1.3<1.1.3> PMID:16118190
- nofI: nofI<B3>
- nofK (no object fixation K): nofK<B6>
- nofL: nofL<B7>
- nrs: nrs<1>
- ochre: ochre<44k26>
- opb: opb<1>
- or: or<49h> (somatic clone) PMID:15728719; or<1>; or<49h>
- osh: osh<1> (recessive)
- p (pink): p<W16> PMID:16118190; p<p56>; p<C39> PMID:16118190; 13 more
- Paics: Paics<2(25)> (recessive) PMID:10757766; Paics<2(7)> (recessive) PMID:10757766; Paics<1> (recessive) PMID:10757766
- Pec: Pec<1> (heat sensitive)
- Pen: 2.1.72<2.1.72> PMID:16118190
- pers: pers<1>
- Pex16: Pex16<1> PMID:21826223
- Pfas (Phosphoribosylformylglycinamidine synthase): Pfas<3> PMID:2803228; Pfas<2> PMID:2803228; Pfas<5> PMID:2803228
- ph-d: ph-d<600> PMID:8541220; ph-d<500> PMID:8541220
- ph-p: ph-p<602> PMID:8541220; ph-p<600> PMID:8541220
- pn: pn<51b>; pn<54c> PMID:1649071; pn<12C> PMID:8978047; 84 more
- pr: pr<unspecified> PMID:11962627; pr<bw> PMID:8846895; pr<lM60>; 2 more
- prn: prn<45j>
- Psc: Psc<e22> (dominant) PMID:7635282; Psc<1445> (dominant) PMID:7635282; Psc<1> (dominant) PMID:1905661; 6 more
- Pu: Pu<rP21> (recessive) PMID:3934035; Pu<rAA4> (recessive) PMID:3934035; Pu<rAA4> (recessive) PMID:2127575; 29 more
- pug: pug<D> (dominant)
- pur: pur<1> (recessive) PMID:2113503
- Rab32 (Rab32): Rab32<unspecified> PMID:814038; Rab32<ltd-1>; Rab32<ltd-1> PMID:20015953
- ras: ras<3> PMID:7476879; ras<4> PMID:7476879; ras<2> PMID:7476879; 5 more
- rb: rb<1> (recessive) PMID:10790396; rb<S1> (recessive) PMID:10790396; rb<1> PMID:20015953; 2 more
- re-o: re-o<1>
- red: red<unspecified> PMID:27558665; red<1> (recessive) PMID:17248959
- rm: rm<1> (recessive)
- rr: rr<55i>
- rs: rs<2>; rs<66j>
- rst: rst<D> (dominant) PMID:12782271
- rud: rud<1> (recessive)
- ry: ry<unspecified> PMID:11962627; ry<506> PMID:21826223; ry<506> PMID:11514452; 1 more
- S16.6: S16.6<S16.6> PMID:16118190
- S53.1: S53.1<S53.1> PMID:16118190
- sch: sch<1>
- sct (scooped thickvein): sct<1>
- se: se<1> PMID:16712527; se<41d17>; se<C142> PMID:16118190; 1 more
- sf (safranin): sf<32e>
- sge: sge<1> (recessive)
- sma: sma<1> (recessive)
- smaller-eye: smaller-eye<1>
- smd: smd<1> (recessive)
- Sms: Sms<e00382> (adult stage, progressive) PMID:29097652
- Snap29: Snap29<pd-1> (semidominant); Snap29<pd-1> PMID:40270683
- soft-brown: soft-brown<1> PMID:2113503
- som: som<1> (recessive)
- Sos: 2.3.26<2.3.26> PMID:16118190
- sr: sr<T1-90E>
- srd: srd<1>
- st: st<12> (heat sensitive) PMID:110313; st<17> PMID:2118870; st<M1> PMID:30154211; 13 more
- Su(w[a])B1: Su(w<a>)B1<1>
- Su(z)2: Su(z)2<4> (dominant) PMID:1905661; Su(z)2<3-1> (dominant) PMID:1905661; Su(z)2<1> (dominant) PMID:1905661
- swy: swy<1>
- te (tenerchaetae): te<1> (recessive)
- thic: thic<1>
- thl: thl<1>
- thv: thv<1> (recessive)
- tny: tny<1>
- trh: 3.1.38<3.1.38> PMID:16118190
- Uvrag: Uvrag<LL03097> (somatic clone) PMID:24554766; Uvrag<B21> (somatic clone) PMID:24554766
- v: v<J28>; v<F3>; v<E84>; 129 more
- vao: vao<1>
- VhaAC39-1 (Vacuolar H[+] ATPase AC39 subunit 1): VhaAC39-1<cho-1>; VhaAC39-1<cho-2>; VhaAC39-1<unspecified> PMID:27558665
- Vps16A: Vps16A<ma-1> PMID:27558665; Vps16A<ma-49>
- w: w<78h>; w<IR6RevII-11> PMID:10331252; w<IR4> PMID:9202378; 407 more
- W143: W143<W143> PMID:16118190
- W145: W145<W145> PMID:16118190
- W184: W184<W184> PMID:16118190
- W220: W220<W220> PMID:16118190
- w::Dmau\w: w::Dmau\w<EMS-9> PMID:11861558; w::Dmau\w<D1> PMID:11861558; w::Dmau\w<23R> PMID:10655218; 79 more
- Washed-eye: Washed-eye<1>
- whg: whg<1>
- y: y<2-717> PMID:10778753; y<2-717a2> PMID:10778753; y<2-717a5> PMID:10778753; 5 more
- z: z<J91>; z<78c> PMID:9560400; z<v77h>; 6 more

Phenotype: abnormal eye color
Phenotype that is any abnormality in eye color compared to wild-type.
Identifier: FBcv:0000355
Synonyms: eye color defective; eye colour defective
Parent terms: is a visible
